Organism: Homo sapiens
Source: ChEA3 tissue library, ovary
Content: genes co-expressed with the factor in samples of this tissue

Co-expressed genes (300):
HOXA4, PSMD8, ATP5PF, MGST2, ETFRF1, UBE2V1, DYNLRB1, HOXA2, SKAP2, LACTB2, PKM, NDUFC1, FABP3, NDUFV2P1, NBDY, MAPK1IP1L, RTRAF, PDLIM1, HOXA5, DYNLT1, NDUFV2, RLN2, TFG, SRP19, CDKN3,
SCML2P1, PIN4, CA2, COX10, ZC3HC1, CD58, S100A10, ECH1, RP4-765C7.2, PSMA2, BEX4, TIMCC, SNW1, TXN, DHRS7B, NOAZFP, SPA17P1, MANBAL, C19orf33, PTTG1, RWDD2B, TRAM1, PEX2, SERTAD3, RPA3,
HES1, RP11-475I24.1, NGDN, RAMACL, LSM6, TECR, CCDC51, MRPL39, PSMG2, VTA1, BEX3, PIGU, ZDHHC4, ABITRAM, RP1-95L4.4, RAB8A, H3-3B, PSMA3, GTF2B, PDZD11, TPRKB, ATP5PO, SAP18, RALA, RPL36AL,
TCEAL9, EIF3FP3, SNRPC, MAP3K8, TMA16, PDCL3, FUNDC1, RBM4, YWHAE, PSME2, TMEM60, AP000361.2, CALB1, RFPL4AP6, TOMM5, LTV1, MRM2, DGUOK, NSMCE2, MTIF3, TMA7, TMEM242, INTS12, SDHAF3, RP11-15K19.2,
ABRACL, TRAPPC1, SUMO1, SCOC, AC024592.12, MALL, SRP14, CWC25, TAF2, RAC1, B3GNT7, MYL12B, TIMM23, DAD1, SF3B6, GNG5, MT-CO2, FAM162A, TBPL1, PSME1, RP11-500M8.7, CSTB, KPNA2, AGR3, CCNK,
COX7A1, PSMC4, COPS3, S100A11, PLAAT2, PSMB1, DNAJC8, PIH1D1, NOP10, RPL36A-HNRNPH2, TSG101, CSTF2, PARP2, MNAT1, NEDD8, C2orf68, KLHL31, DPM1, ATP5MJ, KLF10, HNRNPH2, CTSV, CIAO2B, LAMTOR2, MED4,
MT-ATP6, APOBEC3A, PFDN1, APEX1, TNNI3, USP39, MIS18A, LNX1, AP000580.1, SEM1, PPIC, AIMP2, EIF1B, FKBP3, B3GALT1, PDYN, C11orf98, DNAJA1, BBS4, URM1, SNRPD3, KLF4, NAPA, RAE1, NAA15,
ATP5MF, UBE2E2, RP11-61N20.3, LSM12, RAB5A, MTATP6P1, TFB1M, MED27, LAP3P2, SELENOK, PPP1R7, EIF3M, MED29, RPP30, SUMO1P3, POMP, TIMM50, PSMB7, PAIP2, EAPP, UBE2V2, OCIAD2, IFT57, DNTTIP1, XXBAC-BPG248L24.12,
TXNDC12, CST5, RP11-474G23.1, SFT2D1, ELP4, B3GNT5, RFPL1, POP4, MALSU1, FXYD4, CIAPIN1, PUM3, MT-CYB, EIF4HP1, CISD2, DMRTA1, COPS2, BNIP1, SH3BGRL3, NCBP2, RP11-288E14.2, ERAL1, FAM32A, SBDS, BPIFA2,
BABAM2, RNASEH1, RPL12P38, FKBP2, THAP10, IFTAP, MYL12A, GON7, LSM5, RP11-1012A1.4, COX16, MRPL22, NDUFA3, PSME2P2, KPNA1, DLX4, MYADM, CLDN6, PTRH2, MRPS6, MRPS17, C1orf53, C16orf46, DPF2, DDX24,
MRPL32, IGF2BP3, EIF2AK1, DLGAP5, ANAPC13, PIERCE1, PEX3, GREP1, PSMB2, ALG8, DAMA-236L13.20, HNRNPH3, TCTN3, PDRG1, PTRHD1, CCR7, SKP1, CLNS1A, CYSTM1, EIF1, STRAP, MAPRE1, ERG28, TCEAL8, CDK2AP2,
MRPL18, TFPT, AHSA1, YWHABP2, PSMA6, DDX5, ATP6V1F, HIGD1A, RHEBP2, DYNLL1, SLIRP, IQCK, CTB-102L5.4, EXOSC8, RPS4XP18, COPS6, HMGB3, UPK1B, LNP1, CLDND1, CPSF3, RP13-77O11.8, SSX15P, RNF181, SLC39A11

Transcription factor: HOXA3 (homeobox A3)
